congenital disorder of glycosylation
Homo sapiens, DISEASES (Jensen lab), knowledge channel; confidence from 1 to 5

A carbohydrate metabolic disorder that involves deficient or defective glycosylation of a variety of tissue proteins and/or lipids.

Identifier: DOID:5212
Synonyms: carbohydrate-deficient glycoprotein syndrome; carbohydrate-deficient glycoprotein syndromes; congenital disorders of glycosylation
Parent terms: is a physical disorder; is a carbohydrate metabolic disorder
Child terms with annotated genes: congenital disorder of glycosylation type I (3); congenital disorder of glycosylation type II (2)

Genes annotated directly: confidence 4, UniProtKB-KW (52):
ALG1 ALG11 ALG13 ALG2 ALG3 ALG6 ALG8 ALG9 ALG9-2 ATP6AP1 ATP6AP2 B3GLCT B4GALT1 CAD CAMLG COG1 COG2 COG3 COG4 COG6 COG7 COG8 DDOST DHRSX DPAGT1
DPM1 DPM2 DPM3 EDEM3 FCSK FUT8 GALNT2 GET4 MAGT1 MGAT2 MPDU1 MPI NUS1 PGM1 RFT1 SLC35A1 SLC35C1 SLC37A4 SLC39A8 SRD5A3 SSR4 STT3A STT3B STX5 TMEM165
VMA12 VMA22

Genes annotated directly: confidence 5, MedlinePlus | confidence 4, UniProtKB-KW (5):
COG5, PMM2, ALG12, SLC35A2, DOLK
